Relations of Homo sapiens MAST4 in curated interaction databases, through Pathway Commons

MAST4 interacts with ANKFY1 (BioGRID) [PMID 34079125]; BICD2 (IntAct/BioGRID) [PMID 30021884]; BMI1 (IntAct) [PMID 34316702]; CILK1 (IntAct/BioGRID) [PMID 32707033]; CLIP1 (BioGRID) [PMID 34079125]; CLTA (BioGRID) [PMID 34079125]; GSK3A (BioGRID) [PMID 36779422]; GSK3B (BioGRID) [PMID 36779422]; LEMD3 (BioGRID) [PMID 35831314]; MAPRE1 (BioGRID) [PMID 34079125]; MAPRE3 (BioGRID) [PMID 34079125]; MAST1 (IntAct/BioGRID) [PMID 32707033]; MYC (IntAct) [PMID 21150319]; NINL (BioGRID) [PMID 28718761]; OLA1 (BioGRID) [PMID 35831314]; PTK2 (BioGRID) [PMID 34079125]; SFN (IntAct/BioGRID) [PMID 36931259]; SMAD1 (IntAct/BioGRID) [PMID 15231748]; STK38L (IntAct) [PMID 30108113]; TRIM36 (BioGRID) [PMID 34079125]; YWHAB (IntAct/BioGRID) [PMID 36931259]; YWHAE (BioGRID) [PMID 35271311]; YWHAG (IntAct/BioGRID) [PMID 36931259]; YWHAH (IntAct/BioGRID) [PMID 36931259]; YWHAQ (IntAct/BioGRID) [PMID 36931259].
MAST4 interacts with YWHAZ (BioGRID) [PMID 35271311].